# CMG complex

Organism: Arabidopsis thaliana
Source: Gene Ontology annotations
Aspect: cellular component
Evidence codes: IBA biological aspect of ancestor

A protein complex that contains the GINS complex, Cdc45p, and the heterohexameric MCM complex, and that is involved in unwinding DNA during replication.

Genes annotated directly (1):
- PSF1 (partner of SLD five 1): part of, IBA

Identifier: GO:0071162
Synonyms: unwindosome
Parent terms: is a DNA replication preinitiation complex; part of nuclear chromosome
